autosomal dominant brain small vessel disease 2A
Xenopus laevis, Alliance of Genome Resources disease annotations

A brain small vessel disease characterized by variable neurologic impairment resulting from disturbed vascular supply that leads to cerebral degeneration that has material basis in heterozygous mutation in COL4A2 on chromosome 13q34.

Identifier: DOID:0112314
Synonyms: BSVD2; Gould syndrome 2; POREN2; porencephaly 2
Parent terms: is a autosomal dominant disease; is a porencephaly; is a brain small vessel disease
Evidence codes: IEA electronic annotation

Associated genes (2):
- col4a2.S (collagen, type IV, alpha 2 S homeolog): implicated via orthology, IEA based on COL4A2 (Hsa)
- col4a2.L (collagen, type IV, alpha 2 L homeolog): implicated via orthology, IEA based on COL4A2 (Hsa)
